Pathway: Turbulent (oscillatory, disturbed) flow shear stress activates signaling by PIEZO1 and integrins in endothelial cells
Species: Rattus norvegicus
Database: Reactome, Enrichment Map gene sets
Identifier: 10186883
Note: members projected from human orthologs

Genes (22):
- Ikbke (inhibitor of nuclear factor kappa B kinase subunit epsilon)
- Vcl (vinculin)
- Ppp2r1a (protein phosphatase 2 scaffold subunit A alpha)
- Stat1 (signal transducer and activator of transcription 1)
- Ikbkg (inhibitor of nuclear factor kappa B kinase regulatory subunit gamma)
- Itga5 (integrin subunit alpha 5)
- Capn2 (calpain 2)
- Capns1 (calpain, small subunit 1)
- Abl1 (ABL proto-oncogene 1, non-receptor tyrosine kinase)
- Itgav (integrin subunit alpha V)
- Ppp2r1b (protein phosphatase 2 scaffold subunit A beta)
- Anxa2 (annexin A2)
- Yap1 (Yes1 associated transcriptional regulator)
- Ikbkb (inhibitor of nuclear factor kappa B kinase subunit beta)
- Itgb3 (integrin subunit beta 3)
- Ppp2ca (protein phosphatase 2 catalytic subunit alpha)
- Ptk2 (protein tyrosine kinase 2)
- Pde4d (phosphodiesterase 4D)
- Itgb1 (integrin subunit beta 1)
- Ptpn1 (protein tyrosine phosphatase, non-receptor type 1)
- Ppp2r2a (protein phosphatase 2, regulatory subunit B, alpha)
- Chuk (component of inhibitor of nuclear factor kappa B kinase complex)
